# spermatogenic failure 86

Organism: Saccharomyces cerevisiae S288C
Source: Alliance of Genome Resources disease annotations
Evidence codes: IEA electronic annotation

A spermatogenic failure characterized by acrosomal defects of the spermatozoa, resulting in oocyte activation deficiency and fertilization failure, that has material basis in homozygous or compound heterozygous mutation in the ACTL7A gene on chromosome 9q31.3.

Associated genes (1):
- ACT1 (actin): implicated via orthology, IEA based on ACTL7A (Hsa)

Identifier: DOID:0070585
Synonyms: SPGF86
Parent terms: is a autosomal recessive disease; is a spermatogenic failure
